Organism: Mus musculus
Source: DIANA-TarBase v9

Targets supported by HITS-CLIP (1):
Ash1l

microRNA: mmu-miR-669o-3p
